# Lin7c

Organism: Mus musculus
Source: miEAA, miRTarBase mature

microRNAs (3):
mmu-miR-324-3p, mmu-miR-340-5p, mmu-miR-425-5p
